GO term: positive regulation of mitochondrial ATP synthesis coupled electron transport
Species: Mus musculus
Database: Gene Ontology annotations
Description: Any process that activates or increases the frequency, rate or extent of mitochondrial ATP synthesis coupled electron transport.
Identifier: GO:1905448
Synonyms: up regulation of mitochondrial ATP synthesis coupled electron transport; up-regulation of mitochondrial ATP synthesis coupled electron transport; upregulation of mitochondrial ATP synthesis coupled electron transport
Parent terms: is a positive regulation of metabolic process; is a regulation of mitochondrial ATP synthesis coupled electron transport
Regulates: positively regulates mitochondrial ATP synthesis coupled electron transport
Aspect: biological process
Evidence codes: IEA electronic annotation; ISO sequence orthology

Genes annotated directly (2):
- Cdk1 (cyclin dependent kinase 1): involved in, IEA; ISO
- Ccnb1 (cyclin B1): involved in, IEA; ISO
